Organism: Rattus norvegicus
Source: Rat Genome Database disease ontology annotations
Evidence codes: ISO sequence orthology; ISS sequence or structural similarity

Genes annotated directly (1):
- Tlcd3b (TLC domain containing 3B): ISO from ClinVar; ISO from OMIM; ISS from MouseDO

Disease: cone-rod dystrophy 22
A cone-rod dystrophy that is characterized by loss of central vision due to cone photoreceptor degeneration, with onset of symptoms ranging from the first to fifth decades of life and that has material basis in homozygous mutation in the TLCD3B gene on chromosome 16p11.
Identifier: DOID:0081448
Synonyms: CORD22
Parent terms: is a cone-rod dystrophy; is a autosomal recessive disease
